Organism: Homo sapiens
Source: Enrichr library Jensen DISEASES Curated 2025
Set type: genes associated with a disease
Resource: http://diseases.jensenlab.org/

Genes (63):
- ABCA2 (ATP binding cassette subfamily A member 2)
- ABCB11 (ATP binding cassette subfamily B member 11)
- ABCB4 (ATP binding cassette subfamily B member 4)
- ABCC2 (ATP binding cassette subfamily C member 2)
- AKR1D1 (aldo-keto reductase family 1 member D1)
- AMACR (alpha-methylacyl-CoA racemase)
- APOC3 (apolipoprotein C3)
- ARAF (A-Raf proto-oncogene, serine/threonine kinase)
- ARID1A (AT-rich interaction domain 1A)
- ATP8B1 (ATPase phospholipid transporting 8B1)
- BAP1 (BRCA1 associated deubiquitinase 1)
- BRAF (B-Raf proto-oncogene, serine/threonine kinase)
- BRCA1 (BRCA1 DNA repair associated)
- BRCA2 (BRCA2 DNA repair associated)
- CDK6 (cyclin dependent kinase 6)
- CYP7B1 (cytochrome P450 family 7 subfamily B member 1)
- EGFR (epidermal growth factor receptor)
- ERBB3 (erb-b2 receptor tyrosine kinase 3)
- FGFR2 (fibroblast growth factor receptor 2)
- GCKR (glucokinase regulator)
- GNAS (GNAS complex locus)
- HSD3B7 (hydroxy-delta-5-steroid dehydrogenase, 3 beta- and steroid delta-isomerase 7)
- IDH1 (isocitrate dehydrogenase (NADP(+)) 1)
- IDH2 (isocitrate dehydrogenase (NADP(+)) 2)
- JAG1 (jagged canonical Notch ligand 1)
- KIF12 (kinesin family member 12)
- KMT2C (lysine methyltransferase 2C)
- KRAS (KRas proto-oncogene, GTPase)
- LAMA2 (laminin subunit alpha 2)
- MBOAT7 (membrane bound acylglycerophosphatidylinositol O-acyltransferase MBOAT7)
- MET (MET proto-oncogene, receptor tyrosine kinase)
- MYO5B (myosin VB)
- NDC80 (NDC80 kinetochore complex component)
- NF1 (neurofibromin 1)
- NOTCH2 (notch receptor 2)
- NR1H4 (nuclear receptor subfamily 1 group H member 4)
- NRAS (NRAS proto-oncogene, GTPase)
- PBRM1 (polybromo 1)
- PCDHA13 (protocadherin alpha 13)
- PEG3 (paternally expressed 3)
- PIK3CA (phosphatidylinositol-4,5-bisphosphate 3-kinase catalytic subunit alpha)
- PNPLA3 (patatin like domain 3, 1-acylglycerol-3-phosphate O-acyltransferase)
- PSKH1 (protein serine kinase H1)
- PTEN (phosphatase and tensin homolog)
- PTPN3 (protein tyrosine phosphatase non-receptor type 3)
- RADIL (Rap associating with DIL domain)
- RB1 (RB transcriptional corepressor 1)
- RNF43 (ring finger protein 43)
- ROBO2 (roundabout guidance receptor 2)
- SEMA7A (semaphorin 7A (JohnMiltonHagen blood group))
- SLC25A13 (solute carrier family 25 member 13)
- SLC51A (solute carrier family 51 member A)
- SMAD4 (SMAD family member 4)
- TERT (telomerase reverse transcriptase)
- TJP2 (tight junction protein 2)
- TM6SF2 (transmembrane 6 superfamily member 2)
- TP53 (tumor protein p53)
- TRIB1 (tribbles pseudokinase 1)
- TSC1 (TSC complex subunit 1)
- USP53 (ubiquitin specific peptidase 53)
- VPS33B (VPS33B late endosome and lysosome associated)
- VPS50 (VPS50 subunit of EARP/GARPII complex)
- ZFYVE19 (zinc finger FYVE-type containing 19)

Gene set: HEPATOBILIARY DISEASE
